# Enlarged vestibular aqueduct syndrome

Organism: Homo sapiens
Source: Enrichr library Rare Diseases AutoRIF ARCHS4 Predictions
Set type: genes associated with a disease
Resource: https://amp.pharm.mssm.edu/geneshot/

Genes (200):
ABCA2, ADAM11, ADGRB2, ADORA1, AFAP1L2, AGAP2, AGAP3, AK5, APLP1, ARF3, ARHGEF25, ARHGEF4, ASPNAT, ATN1, ATP1A3, B3GAT1, BAIAP2, BCL2L2, BRSK1, BSN, BTBD2, C16orf89, CA11, CABP1, CADM3,
CALM3, CAMK2A, CAMK2B, CAMTA2, CARNS1, CASKIN1, CCK, CD81, CDC42BPB, CDK18, CELSR2, CEND1, CEP170B, CERCAM, CHD5, CHN1, CHRM1, CLPTM1, CLSTN3, CLTB, COL9A3, CPLX1, CPLX2, CSRP1, CTD-2182N23.1,
CTIF, DAAM2, DAB2IP, DLG4, DMKN, DNAJB2, DNM1, DUOXA1, EPB41L1, FAIM2, FAM163B, FAT2, FBXL16, FBXO2, FOXE1, GABBR1, GALNT18, GDI1, GIPC1, GIT1, GJB5, GNAO1, GPRC5B, GRIN1, HCN2,
HPCA, HPCAL4, HR, IGSF8, INPP5J, ITPK1, IYD, JPH3, JUP, KCNH3, KCNIP3, KCNJ16, KCNJ4, KCNJ9, KCNS1, KCNT1, KIF5A, KLC2, LGI3, LMTK3, LRP3, LYNX1, MAP1A, MAP3K10, MAPK8IP1,
MAPK8IP2, MAPKBP1, MAPRE3, MGAT5B, MINK1, MPRIP, MTSS2, MTURN, NCDN, NCS1, NDRG2, NECTIN1, NFIC, NGEF, NPTXR, NRGN, OLFM1, PACSIN1, PALM, PAQR6, PAX8, PCDHGC5, PCSK1N, PDE8B, PDZD4,
PHYHIP, PIP5K1C, PITPNM3, PKD1, PLCH2, PLEKHB1, PLEKHG5, PLEKHM2, PNMA8B, PPFIA3, PPP2R2C, PRKAR1B, PRKCZ, PRNP, PTGDS, RAB3A, RAB5B, RAB6B, RAP1GAP, RAPGEF3, RAPGEF4, RASGRF1, RHOBTB2, RNF187, RP5-1187M17.10,
RPH3A, RUNDC3A, SBF1, SCAMP5, SCN2B, SCN4B, SEPTIN4, SEPTIN5, SFN, SH3GLB2, SLC12A5, SLC17A7, SLC22A17, SLC25A23, SLC26A4, SLC26A7, SLC27A4, SLC5A5, SLC6A17, SLC8A2, SMOC2, SNAP25, SNCB, SNPH, SPRYD3,
SPTBN4, STX1A, STX1B, SYN1, SYN2, SYP, TBC1D9B, TEF, TG, THRA, TLE5, TMEM151A, TMEM235, TOLLIP, TOM1L2, TPO, TPPP, TRIM29, TSHR, TUBB4A, UNC5A, WBP2, ZBTB4, ZER1, ZNF358
